# 3-(3-chloro-4-hydroxyphenylamino)-4-(4-nitrophenyl)-1H-pyrrole-2,5-dione

Organism: Homo sapiens
Source: Harmonizome dataset CTD Gene-Chemical Interactions
Set type: chemical
Association: gene-chemical associations by manual literature curation
Measurement: association by literature curation

Genes (9):
CASP8, CCND1, CREB1, CTNNB1, FAS, GSK3B, GYS1, PARP1, RPS6KB1

Link: http://ctdbase.org/detail.go?type=chem&acc=C417520
